GO term: coenzyme A diphosphatase activity
Species: Xenopus laevis
Database: Gene Ontology annotations
Description: Catalysis of the reaction: an acyl-coenzyme A or its derivatives + H2O = adenosine 3',5'-bisphosphate + an acyl-4'-phosphopantetheine + 2 H+. This reaction can also use coenzyme A as a substrate.
Identifier: GO:0010945
Parent terms: is a pyrophosphatase activity
Aspect: molecular function
Evidence codes: IEA electronic annotation; ISS sequence or structural similarity

Genes annotated directly (1):
- fitm2.L (fat storage-inducing transmembrane protein 2 L homeolog): enables, IEA; ISS

Genes annotated directly: enables, IEA (5):
fitm1.L, fitm1.S, nudt19.L, nudt7.L, nudt8.L
